alpha-catenin binding
Danio rerio, Gene Ontology annotations

Binding to catenin complex alpha subunit.

Identifier: GO:0045294
Parent terms: is a protein binding
Aspect: molecular function
Evidence codes: IBA biological aspect of ancestor

Genes annotated directly (3):
- ctnnb1 (catenin beta 1): enables, IBA
- jupa (junction plakoglobin a): enables, IBA
- jupb (junction plakoglobin b): enables, IBA
